zymogen activation
Canis lupus familiaris, Gene Ontology annotations

The proteolytic processing of an inactive enzyme to an active form.

Identifier: GO:0031638
Synonyms: zymogen activation by proteolytic cleavage
Parent terms: is a protein processing
Child terms with annotated genes: plasminogen activation (8); trypsinogen activation (1)
Aspect: biological process
Evidence codes: IBA biological aspect of ancestor; IEA electronic annotation; ISS sequence or structural similarity

Genes annotated directly (4):
- CTSV (cathepsin V): involved in, ISS
- F9 (coagulation factor IX): involved in, IBA; IEA; ISS
- HP (haptoglobin): involved in, IBA
- PRSS12 (serine protease 12): involved in, IBA

Genes annotated directly: involved in, IBA; IEA (7):
MMP14, CTSH, KLK2, A0A8I3P5C4, KLK1, C1RL, HGFAC

Genes annotated directly: involved in, IEA (8):
MSR1, C1R, F12, CD163, FURIN, CD5L, VSIR, SCARA5

Further genes annotated to more specific terms (9):
- PLAU (plasminogen activator, urokinase)
- APOH (apolipoprotein H)
- TMPRSS9 (transmembrane serine protease 9)
- FGG (fibrinogen gamma chain)
- PLAT (plasminogen activator, tissue type)
- PGK1 (phosphoglycerate kinase 1)
- CUZD1 (CUB and zona pellucida like domains 1)
- FGB (fibrinogen beta chain)
- A0A8I3MXZ2
